dorsal/ventral neural tube patterning
Homo sapiens, miEAA, miRPathDB GO Biological process mature

microRNAs (1):
hsa-miR-22-3p
